PF-562271
Homo sapiens, DGIdb

Targets (104):
- CAMKK2 (calcium/calmodulin dependent protein kinase kinase 2): DTC
- MELK (maternal embryonic leucine zipper kinase): DTC
- MAP3K20 (mitogen-activated protein kinase kinase kinase 20): DTC
- MET (MET proto-oncogene, receptor tyrosine kinase): DTC
- BLK (BLK proto-oncogene, Src family tyrosine kinase): DTC
- IRAK1 (interleukin 1 receptor associated kinase 1): DTC
- CHEK2 (checkpoint kinase 2): DTC
- BRSK1 (BR serine/threonine kinase 1): DTC
- PDGFRB (platelet derived growth factor receptor beta): DTC
- PLK4 (polo like kinase 4): DTC
- JAK3 (Janus kinase 3): DTC
- PRKACA (protein kinase cAMP-activated catalytic subunit alpha): DTC
- MST1R (macrophage stimulating 1 receptor): DTC
- PRKCG (protein kinase C gamma): DTC
- FLT3 (fms related receptor tyrosine kinase 3): inhibitor; DTC, GuideToPharmacology
- TBK1 (TANK binding kinase 1): DTC
- CSNK1G2 (casein kinase 1 gamma 2): DTC
- CDC42BPA (CDC42 binding protein kinase alpha): DTC
- STK3 (serine/threonine kinase 3): DTC
- CLK2 (CDC like kinase 2): DTC
- PRKCD (protein kinase C delta): DTC
- MAP4K5 (mitogen-activated protein kinase kinase kinase kinase 5): DTC
- JAK2 (Janus kinase 2): DTC
- SIK2 (salt inducible kinase 2): DTC
- STK17A (serine/threonine kinase 17a): DTC
- MAP4K4 (mitogen-activated protein kinase kinase kinase kinase 4): DTC
- PAK1 (p21 (RAC1) activated kinase 1): DTC
- EPHA2 (EPH receptor A2): DTC
- TSSK1B (testis specific serine kinase 1B): DTC
- LCK (LCK proto-oncogene, Src family tyrosine kinase): DTC
- MAP4K2 (mitogen-activated protein kinase kinase kinase kinase 2): DTC
- MARK4 (microtubule affinity regulating kinase 4): DTC
- MARK3 (microtubule affinity regulating kinase 3): DTC
- ITK (IL2 inducible T cell kinase): DTC
- PRKX (protein kinase cAMP-dependent X-linked catalytic subunit): DTC
- GSK3B (glycogen synthase kinase 3 beta): DTC
- ALK (ALK receptor tyrosine kinase): DTC
- FYN (FYN proto-oncogene, Src family tyrosine kinase): DTC
- SRC (SRC proto-oncogene, non-receptor tyrosine kinase): DTC
- PKN2 (protein kinase N2): DTC
- PDPK1 (3-phosphoinositide dependent protein kinase 1): DTC
- HCK (HCK proto-oncogene, Src family tyrosine kinase): DTC
- IGF1R (insulin like growth factor 1 receptor): DTC
- CDK2 (cyclin dependent kinase 2): DTC
- RPS6KB1 (ribosomal protein S6 kinase B1): DTC
- IRAK4 (interleukin 1 receptor associated kinase 4): DTC
- CLK4 (CDC like kinase 4): DTC
- MAP3K10 (mitogen-activated protein kinase kinase kinase 10): DTC
- FGFR3 (fibroblast growth factor receptor 3): DTC
- FLT4 (fms related receptor tyrosine kinase 4): DTC
- LYN (LYN proto-oncogene, Src family tyrosine kinase): DTC
- CDK9 (cyclin dependent kinase 9): DTC
- CSNK2A1 (casein kinase 2 alpha 1): DTC
- INSR (insulin receptor): DTC
- PRKAA1 (protein kinase AMP-activated catalytic subunit alpha 1): DTC
- TAOK1 (TAO kinase 1): DTC
- MAPK10 (mitogen-activated protein kinase 10): DTC
- ROS1 (ROS proto-oncogene 1, receptor tyrosine kinase): DTC
- GRK5 (G protein-coupled receptor kinase 5): DTC
- PAK4 (p21 (RAC1) activated kinase 4): DTC
- MAPK1 (mitogen-activated protein kinase 1): DTC
- PTK2 (protein tyrosine kinase 2): inhibitor; CancerCommons, ChEMBL, DTC, GuideToPharmacology, TALC, TTD
- CDK1 (cyclin dependent kinase 1): DTC
- CDK5 (cyclin dependent kinase 5): DTC
- PRKD3 (protein kinase D3): DTC
- LTK (leukocyte receptor tyrosine kinase): DTC
- SLK (STE20 like kinase): DTC
- TNK2 (tyrosine kinase non receptor 2): DTC
- RPS6KA3 (ribosomal protein S6 kinase A3): DTC
- NTRK1 (neurotrophic receptor tyrosine kinase 1): DTC
- RET (ret proto-oncogene): DTC
- CSNK1G1 (casein kinase 1 gamma 1): DTC
- MAPK9 (mitogen-activated protein kinase 9): DTC
- LRRK2 (leucine rich repeat kinase 2): DTC
- MARK2 (microtubule affinity regulating kinase 2): DTC
- AURKB (aurora kinase B): DTC
- SGK2 (serum/glucocorticoid regulated kinase 2): DTC
- PRKCQ (protein kinase C theta): DTC
- FRK (fyn related Src family tyrosine kinase): DTC
- PTK2B (protein tyrosine kinase 2 beta): inhibitor; CancerCommons, DTC, GuideToPharmacology
- YES1 (YES proto-oncogene 1, Src family tyrosine kinase): DTC
- FGFR1 (fibroblast growth factor receptor 1): DTC
- SRPK1 (SRSF protein kinase 1): DTC
- CDK7 (cyclin dependent kinase 7): DTC
- ROCK2 (Rho associated coiled-coil containing protein kinase 2): DTC
- FLT1 (fms related receptor tyrosine kinase 1): DTC
- BTK (Bruton tyrosine kinase): DTC
- MINK1 (misshapen like kinase 1): DTC
- TYK2 (tyrosine kinase 2): DTC
- NTRK2 (neurotrophic receptor tyrosine kinase 2): DTC
- HIPK2 (homeodomain interacting protein kinase 2): DTC
- MAPK12 (mitogen-activated protein kinase 12): DTC
- PRKD2 (protein kinase D2): DTC
- CAMK2G (calcium/calmodulin dependent protein kinase II gamma): DTC
- AURKA (aurora kinase A): inhibitor; DTC, GuideToPharmacology
- MATK (megakaryocyte-associated tyrosine kinase): DTC
- GSK3A (glycogen synthase kinase 3 alpha): DTC
- CAMK2D (calcium/calmodulin dependent protein kinase II delta): DTC
- KDR (kinase insert domain receptor): DTC
- HIPK4 (homeodomain interacting protein kinase 4): DTC
- ROCK1 (Rho associated coiled-coil containing protein kinase 1): DTC
- MAP2K2 (mitogen-activated protein kinase kinase 2): DTC
- DAPK3 (death associated protein kinase 3): DTC
- AXL (AXL receptor tyrosine kinase): DTC
